Compound: D-Arginine
Species: Homo sapiens
Database: DSigDB
Evidence: text mining of abstracts

Genes named with it (187):
- AAA1: PMID 21622759, 24531457, 21839118, 21070936, 21554542, 20693326
- ABCA1: PMID 24129191, 20716762, 24078003, 22037011, 21883519, 20804491
- ACE: PMID 22242891, 23548425, 22552991, 22327315, 21681430, 23765862
- ACP2: PMID 20676220, 20713020, 22090118, 24044607, 22778259, 24612435
- ADA: PMID 20102521, 24640437, 22366356, 23972005, 21068368, 22226999
- ADAR: PMID 20102521, 22514516, 22366356, 23047948, 21068368, 22226999
- ADSL: PMID 24528386, 21636911, 24904080, 23328665, 22841516, 22240457
- AGA: PMID 21669250, 20075246, 20950677, 21118119, 20458175, 20421313
- AGT (angiotensinogen): PMID 22707160, 21649863, 23718847, 23888046, 23832942, 20805563
- AKR1B1: PMID 20632378, 21874277, 23755111, 21243720, 20888558, 24003116
- ALB: PMID 21812842, 24283752, 23665639, 20844765, 24492935, 22399084
- APP: PMID 23832586, 21650223, 21650223, 21544564, 23510020, 21695060
- APRT: PMID 22995533, 23872483, 21473577, 20836529, 22623885, 21059655
- ARG1: PMID 20625780, 25009204, 24911253, 20653567, 22120633, 22863292
- ARG2: PMID 25009204, 21975054, 20653567, 21297024, 20978229, 20563744
- ASRGL1: PMID 19969318, 20303595, 23922725, 25054323, 20186852, 20133701
- ASS1: PMID 22074703, 21626328, 23293541, 20808309, 19906948, 20351325
- ATP1A3: PMID 22968170, 24252166, 22311776, 22796524, 21159800, 24236096
- ATP1B1: PMID 20226162, 20197281, 20197281, 24722491, 24531457, 22297528
- ATP8A2: PMID 22119597, 23583781, 21971175, 22125489, 22066536, 22403407
- AURKB: PMID 22125489, 24712300, 23770242, 20159853, 20663916, 23277537
- AZIN1: PMID 19603287, 19603287, 20082138, 23645603, 21282323, 20184876
- BCL2: PMID 22112761, 22545735, 19810096, 23661003, 23078624, 21444773
- BTK: PMID 20718864, 20718864, 23010440, 24004504, 24004504, 22386973
- CASP3 (caspase 3): PMID 22381126, 20184876, 21247434, 19913507, 24078003, 20466402
- CBL: PMID 24397513, 22038003, 21063737, 22546224, 23300941, 22748806
- CBLL2: PMID 19880496, 22291198, 22513077, 20835240, 21338354, 20689703
- CBX8: PMID 22965295, 22965295, 20138041, 20138041, 21688280, 20038105
- CD4: PMID 20653935, 20181528, 20434359, 21887365, 23242673, 22441676
- CD8A: PMID 23575529, 23242673, 22441676, 20488579, 22403718, 23745018
- CDT1 (chromatin licensing and DNA replication factor 1): PMID 24083983, 24083983, 20200430, 21843334, 23835419, 23835419
- CFB: PMID 21600839, 24589138, 24957024, 20459751, 20598158, 24730126
- CGB5: PMID 20971810, 21369871, 20025859, 22240457, 20950677, 23658230
- CPB1: PMID 23184394, 24028840, 23000409, 24094605, 22827639, 19959491
- CPP: PMID 22625178, 22712882, 23499547, 22252426, 22824782, 24697211
- CSF2: PMID 24308431, 22019491, 21110863, 21501661, 23430561, 21430433
- CSN2: PMID 22029915, 22509810, 20155951, 20388249, 24053636, 24788778
- CYCS: PMID 20538585, 23964694, 20850011, 24034856, 21044082, 24142258
- CYP21A2 (cytochrome P450 family 21 subfamily A member 2): PMID 23261468, 24707502, 24047826, 21198393, 21198393, 21198393
- CYREN (cell cycle regulator of NHEJ): PMID 24138139, 23090985, 19289269, 20372923, 21501661, 23559324
- CYSLTR2: PMID 23440673, 20958291, 24073849, 24113750, 24347166, 19906838
- DDAH2: PMID 22484048, 21722652, 21549064, 19481782, 21855157, 20167924
- DDR2: PMID 23615774, 21821785, 23048031, 22729397, 24498306, 19394606
- DECR1: PMID 20632378, 25091334, 21697090, 24648520, 23755111, 22518022
- DHX40 (DEAH-box helicase 40): PMID 22790870, 23818587, 22113295, 24594197, 22793990, 23264775
- DR1: PMID 21283578, 20453439, 23233327, 20533291, 22835281, 24920052
- EFEMP2: PMID 24907905, 22609403, 21853042, 19896975, 20831157, 22837321
- EGF: PMID 20482980, 24959914, 21413875, 23716035, 20668670, 21094170
- EGFR: PMID 21258366, 21717480, 24303521, 23090954, 24607591, 21396910
- EMCN: PMID 22416952, 23665536, 24020758, 24603121, 24603121, 24147211
- EPHB2: PMID 21258366, 20594154, 22294728, 20459375, 20228838, 23907581
- ERBB2: PMID 24218291, 23665536, 20869738, 23429089, 24295366, 24295366
- EREG: PMID 21038436, 23082479, 20101208, 20101208, 20116391, 20116391
- ERVW-1: PMID 24497632, 21081093, 23201584, 20697919, 24440660, 24440660
- ESR1: PMID 19858291, 22853951, 24447537, 22319035, 21790217, 21402718
- F3: PMID 23281316, 23661523, 23630419, 21297451, 23581397, 23812551
- F9: PMID 21347285, 24708935, 23380645, 21052783, 22047802, 19283444
- FBN1: PMID 21421312, 21527339, 20695527, 23056465, 22939986, 20653567
- FN1: PMID 24345744, 24366091, 24064212, 23127210, 24303925, 24036101
- FUS: PMID 22968170, 21187067, 21187067, 23833192, 23620769, 23152885
- G6PC1: PMID 23146735, 23146735, 23146735, 21058062, 22932905, 22932905
- GCG: PMID 21818396, 23384217, 21733060, 22068248, 23234418, 23258271
- GCK: PMID 20483327, 20482655, 22339862, 22120465, 23778137, 23778137
- GGH: PMID 20438400, 23046689, 24621936, 24802024, 23365767, 23384217
- GHRH: PMID 23445176, 21856789, 20484474, 24621936, 21978975, 23301953
- GINS1: PMID 20129943, 24059529, 24502766, 22248473, 24327170, 23955153
- GLUD1: PMID 24140420, 19794297, 22815472, 20226781, 20435771, 20486657
- GPX1: PMID 22809580, 19057978, 24323250, 21210846, 23116672, 23054439
- H2AC20: PMID 22009756, 22693562, 21774791, 22053083, 20648673, 21930170
- H2BC17: PMID 20439497, 22693562, 23884607, 22053083, 20648673, 24247247
- HBB: PMID 22241149, 23368878, 21228753, 22362120, 20724481, 20231196
- HERC2: PMID 22693618, 24068969, 20221248, 23865587, 20053728, 20823272
- HFM1: PMID 24367975, 20538742, 20225158, 24087925, 20484375, 20219935
- HMOX1 (heme oxygenase 1): PMID 21691998, 21691998, 23524841, 24163720, 21654696, 22147556
- HPD: PMID 24807723, 20170629, 22826949, 22498736, 20156100, 20428113
- HSD11B1: PMID 21697646, 22377531, 23540293, 20960168, 21600318, 20884675
- HSD17B6: PMID 24214943, 24003116, 24003116, 21157980, 24030824, 24225949
- IDE: PMID 21242974, 21092141, 22751928, 22751928, 22461507, 24803542
- IDH2: PMID 21993668, 21352804, 23949315, 23949315, 24328739, 24328739
- IFNG: PMID 20400850, 20210737, 19783080, 22262446, 20227099, 24845536
- IGF1 (insulin like growth factor 1): PMID 21856789, 21239484, 24536088, 23624134, 23624134, 22189998
- IGFBP1: PMID 21665508, 20523021, 23796823, 23796823, 21978975, 22906421
- IGFBP3: PMID 21665508, 22189998, 22189998, 21642764, 21706151, 20002733
- IL10: PMID 21085745, 22863292, 22068917, 21063024, 19783080, 22262446
- IL13: PMID 22325047, 22262446, 21439134, 22915279, 19962965, 21430433
- IL4: PMID 20133688, 23278594, 23278594, 20576117, 19783080, 22262446
- IL6: PMID 20817098, 21770369, 22068917, 24850797, 21063024, 20392549
- INS: PMID 20129751, 21856789, 22832094, 22168140, 21836536, 20523021
- IRF6: PMID 24308431, 23785287, 22068917, 22393154, 21508091, 20395852
- ISYNA1: PMID 21684157, 21444664, 22522653, 21306304, 22863292, 21658466
- JUP: PMID 22023175, 20448102, 23251677, 23251677, 20559852, 23540331
- KAT5: PMID 22134091, 22470428, 21465165, 21681430, 21963407, 19223938
- KCNE3: PMID 22450487, 23134726, 25024265, 21110521, 24549961, 20660662
- KCNJ11 (potassium inwardly rectifying channel subfamily J member 11): PMID 21115269, 22971822, 20032456, 20032456, 20032456, 19808892
- KCNJ3: PMID 22568979, 20450724, 22018046, 21283685, 24590270, 24929734
- KIR2DS2: PMID 23984333, 21800130, 24043749, 22084441, 22084441, 23686481
- KNG1: PMID 21443495, 19941870, 22055408, 21394840, 22452988, 24639651
- KRIT1: PMID 21150265, 20303412, 22123984, 21658466, 22327315, 21247434
- KRT10: PMID 23255810, 22678789, 22052997, 22090118, 21929535, 21929535
- LDHA: PMID 23880337, 19864017, 20231196, 22502699, 23202304, 20637727
- LEP: PMID 22497203, 21698367, 22031831, 20116371, 21393862, 20798359
- LNPEP: PMID 21733060, 24361270, 19846509, 19299171, 19299171, 24557957
- LYZ: PMID 21509744, 21182277, 21084280, 21699968, 22125050, 22528212
- MALT1: PMID 20804738, 20804738, 22309193, 22309193, 23035874, 23035874
- MAPK3: PMID 21494553, 24651445, 24347166, 20430034, 23351074, 23917632
- MBD2: PMID 21417010, 24498420, 21965113, 24606677, 22189873, 22724379
- MPO: PMID 21306304, 23904161, 23025756, 23499315, 21967851, 20839016
- MTG1: PMID 23071437, 20890290, 24069254, 21904030, 20428113, 23066016
- MTOR: PMID 22056783, 23022123, 22992733, 21907263, 22013925, 22043449
- MTR: PMID 22318877, 24907905, 20831157, 21806074, 24028840, 22507752
- MYC (MYC proto-oncogene, bHLH transcription factor): PMID 23177256, 22826949, 23314866, 23169619, 23673621, 24434203
- NAGS (N-acetylglutamate synthase): PMID 22447897, 22174908, 24138314, 20544254, 20931344, 20931344
- NDUFA5 (NADH:ubiquinone oxidoreductase subunit A5): PMID 23792099, 21942632, 24083346, 23105119, 19852066, 20362274
- NONO: PMID 20683257, 21926664, 20691763, 20180533, 22307687, 21057315
- NPHS1: PMID 21442952, 23804545, 21456583, 23716035, 22173551, 20159306
- NR3C1: PMID 20354172, 19933394, 20335448, 23814048, 21042587, 20376328
- NSG1: PMID 21454683, 20022955, 21790217, 22904064, 24911119, 22486188
- OAT: PMID 20184895, 20460254, 23869754, 20549270, 22568979, 23576244
- OPTN: PMID 21146523, 22001695, 20519716, 24642397, 23747011, 21904558
- PADI2: PMID 22520816, 23640867, 23508122, 22853951, 20668670, 22911765
- PCNA: PMID 20480805, 23505570, 24286762, 20729856, 22692198, 22902629
- PDC: PMID 20669242, 21777816, 24361270, 21972133, 22433914, 22720264
- PDXP: PMID 24263033, 24263033, 22326773, 22429898, 21139196, 23118975
- PHETA1 (PH domain containing endocytic trafficking adaptor 1): PMID 20857533, 22693829, 22013925, 23749246, 20798359, 21193457
- PITX1: PMID 22939167, 21306304, 20084502, 21813128, 24440139, 21704615
- PLG: PMID 22445213, 20368351, 20368351, 24247317, 24247317, 23612974
- PLXNA3: PMID 21399536, 21193348, 23702967, 20540971, 20392549, 20028938
- PNPLA3: PMID 22546224, 22676641, 21872658, 22682949, 23512866, 23512866
- POLD4: PMID 22199349, 23483889, 22527286, 24803542, 20804491, 24670969
- POMC: PMID 23258271, 22132117, 23100584, 20105184, 22286346, 19933394
- PON2 (paraoxonase 2): PMID 21465165, 21681430, 19223938, 23894162, 23894162, 23625196
- PPARG: PMID 22112761, 24492935, 21219670, 19647263, 20387901, 20856806
- PRDX2 (peroxiredoxin 2): PMID 20226162, 22128151, 24614120, 23712609, 20237647, 22529124
- PRL: PMID 19813164, 22286346, 24615730, 21942649, 21942649, 19691014
- PRMT1: PMID 21539310, 22179613, 23419748, 24998928, 20231378, 23214442
- PRMT3: PMID 20035717, 20035717, 20647003, 20647003, 24815167, 21410432
- PRMT5: PMID 20962777, 21316597, 21980559, 21975038, 21097700, 21097700
- PRMT6: PMID 22219200, 23866860, 23866860, 23980157, 24498306, 20418380
- PRMT7: PMID 24726727, 24726727, 21385054, 24247247, 24247247, 24419624
- PRMT8: PMID 23723242, 22696466, 22696466, 22484624, 21478268, 23095008
- PRRT2: PMID 24684293, 22199349, 21586674, 19843630, 21872658, 22653970
- PRSS3: PMID 22882833, 22832094, 22160345, 21799483, 24846776, 24807723
- PTBP2: PMID 19846524, 23833192, 20064924, 22442049, 23136128, 21081503
- RASGRF1: PMID 23014990, 23935514, 24101692, 22447520, 21105926, 21948080
- RERE: PMID 20382162, 22728565, 23143683, 21078184, 19660909, 21807930
- RGS6: PMID 20510928, 23014990, 23570752, 23293872, 21105926, 22939626
- RHO (rhodopsin): PMID 24172337, 22328151, 23847049, 21159800, 22306016, 22674248
- RNASEH2A: PMID 21219483, 21695268, 22038625, 22038625, 22374868, 24850797
- ROS1 (ROS proto-oncogene 1, receptor tyrosine kinase): PMID 21936818, 23000474, 21658466, 24228499, 20890619, 21883519
- RUNX2: PMID 23782374, 23782374, 24298808, 22016985, 22016985, 25054323
- SCD (stearoyl-CoA desaturase): PMID 24075840, 23710650, 23710650, 21047776, 24144541, 24502766
- SCG2: PMID 23633209, 22396535, 24449676, 21786159, 21454242, 23778871
- SETD2: PMID 21820517, 23840444, 22266372, 24451260, 22552935, 23424623
- SETD7: PMID 20091730, 22402663, 22590590, 21440447, 22345554, 20160011
- SHBG: PMID 21627454, 20584082, 22668007, 20616787, 22319035, 20444909
- SIL1: PMID 20105184, 20061274, 19691014, 21296922, 20530987, 22292726
- SLC25A16: PMID 21256583, 22832094, 22444429, 20453439, 22427951, 22857794
- SLC25A20: PMID 24334254, 22534297, 24730126, 20376793, 21949186, 22697391
- SLC25A21: PMID 20661733, 20206537, 20656780, 21404211, 19956988, 23574701
- SLC30A10 (solute carrier family 30 member 10): PMID 23126564, 23126564, 20035758, 20035758, 20138556, 22787139
- SLC43A2: PMID 24367072, 22482768, 24205117, 24651113, 20388511, 22325938
- SLC6A8: PMID 22807623, 23534590, 23534590, 21308988, 22713831, 22644604
- SLC7A1 (solute carrier family 7 member 1): PMID 20668257, 24412336, 20460344, 19923481, 24785434, 21722652
- SLC7A7: PMID 22325938, 22325938, 22325938, 23430825, 21586674, 22402328
- SLC9A6: PMID 22032513, 22481056, 24880077, 21193348, 24856113, 24223124
- SMARCA5: PMID 22590590, 22263329, 20111005, 23547491, 24434203, 24434208
- SOD1: PMID 22388820, 20036253, 20024076, 23832586, 20713020, 24867092
- SRSF1 (serine and arginine rich splicing factor 1): PMID 24444330, 22484615, 23843040, 23843040, 22081613, 25101906
- SRSF7 (serine and arginine rich splicing factor 7): PMID 22941522, 22767602, 20161708, 19850496, 24444330, 22484615
- STAT3 (signal transducer and activator of transcription 3): PMID 22797782, 23086340, 23935514, 24078003, 21654841, 24098663
- TACR2: PMID 20797755, 23925152, 24676404, 20697919, 23177198, 24044607
- TAS2R62P: PMID 20303412, 22513077, 23043141, 21544564, 21822699, 21822699
- TAT: PMID 19925791, 24989006, 22465335, 21969533, 24978295, 24135456
- TNF: PMID 21784185, 24762056, 22182949, 22269951, 21686206, 22393154
- TP53: PMID 23469172, 20225330, 20658010, 21454683, 21943018, 23124863
- TRAPPC9 (trafficking protein particle complex subunit 9): PMID 20821748, 22062693, 20337434, 19522661, 22913871, 22306016
- TRPV5: PMID 20399881, 22787143, 20576117, 22194986, 23460752, 23460752
- TSC1: PMID 24884657, 20022955, 22653586, 23548972, 24440081, 23032699
- TTR (transthyretin): PMID 22553674, 23661523, 23901247, 23812551, 21336437, 21044933
- TYRP1: PMID 22208274, 23611722, 21696462, 23912080, 25025400, 20221248
- UBE2K: PMID 20844582, 21685393, 22201023, 24755078, 21338354, 22692198
- USO1: PMID 22036313, 20129943, 24052262, 20123736, 20233299, 23299939
- VEGFA (vascular endothelial growth factor A): PMID 19447018, 20071141, 19647263, 22318724, 20387901, 22067973
- VIM: PMID 21243375, 21062853, 20013286, 22129077, 24190431, 19427413
- WDR77: PMID 22009756, 23071334, 23071334, 23071334, 21081503, 24098663
- WDTC1: PMID 22403407, 21979921, 23051728, 21041661, 21212263, 22995533
- YWHAG: PMID 20491066, 23253603, 23395486, 22215888, 21794028, 22374402
